Set: PMC3756857-12013 2013 Article 9635.nxml--DUB ZUP1
Species: Homo sapiens
Database: Enrichr library Rummagene transcription factors
Study: PMC3756857
Set type: gene sets mined from supplementary tables of open-access papers
Resource: https://rummagene.com/

Genes (21):
BRCC3, MYSM1, OTUB1, PSMD14, SENP1, SENP2, SENP6, UCHL1, USP1, USP10, USP11, USP16, USP24, USP28, USP29, USP3, USP4, USP44, USP47, USP5, USP7
